Organism: Mus musculus
Source: miEAA, miRPathDB GO Biological process mature

microRNAs (2):
mmu-miR-291a-5p, mmu-miR-291b-5p

microRNA set: somitogenesis
